Organism: Pseudomonas aeruginosa PAO1
Source: Gene Ontology annotations
Aspect: molecular function
Evidence codes: IDA direct assay; IEA electronic annotation

Genes annotated directly (1):
- putA: enables, IDA PMID:6819140; IEA

GO term: proline dehydrogenase activity
Catalysis of the reaction: L-proline + a quinone = (S)-1-pyrroline-5-carboxylate + a quinol + H+.
Identifier: GO:0004657
Synonyms: proline oxidase activity
Parent terms: is a oxidoreductase activity, acting on the CH-NH group of donors, quinone or similar compound as acceptor
